Kinase: SRMS (src-related kinase lacking C-terminal regulatory tyrosine and N-terminal myristylation sites)
Organism: Homo sapiens
Source: KEA3, prePPI library
Content: binding partners predicted by PrePPI

Interacting proteins (315):
ABI3 ABL1 ABL2 ADRB2 AKT1 AKT2 ALK AMHR2 ANKK1 APP ARAF ARHGAP23 ARHGAP42 ARHGEF38 ARHGEF4 ATM AURKA AURKC AXL BCR BLK BMPR2 BMX BRAF BRCA1
BRSK1 BRSK2 BTK CAMK2A CAMK2B CAMK2D CAMKK1 CAMKK2 CARD14 CASKIN1 CCND1 CD2AP CDK1 CDK13 CDK2 CDK4 CDK5 CDK6 CDK9 CHEK1 CHUK CIMAP1D CSF1R CSK CSNK1A1
CSNK1A1L CSNK1D CSNK2A1 CTRB2 CTRL CTSG CTTN DAPK3 DBNL DDR2 DOCK1 DOK1 DYRK1A DYRK1B EGFR EP300 EPHA10 EPHA2 EPHA3 EPHA4 EPHA5 EPHA6 EPHA7 EPHA8 EPHB1
EPHB2 EPHB3 EPHB4 EPHB6 ERBB2 ERBB3 ERBB4 ERN2 ESR1 FES FGFR1 FGFR2 FGFR3 FGFR4 FGR FLT1 FLT3 FLT4 FRK FYB1 FYN GRAP GRB2 GRK1 GRK2
GRK4 GRK5 GSK3A GSK3B GUCY2D GUCY2F GZMB HCK HCLS1 HGFAC HIPK2 HIPK4 HSPB1 HUNK IGF1R IKBKE INPP5D INPPL1 INSR INSRR IRAK1 IRAK3 IRS2 ISG15 ITK
JAK1 JAK2 JAK3 KALRN KDM6B KDR KIT KLK10 KLK13 KLK2 KLK3 KLK4 KLK5 KSR1 KSR2 LATS1 LATS2 LCK LIMK1 LMTK1 LMTK2 LRRK1 LRRK2 LTK LYN
LYZL4 MAP2K1 MAP2K2 MAP2K3 MAP2K7 MAP3K10 MAP3K11 MAP3K14 MAP3K15 MAP3K20 MAP3K4 MAP3K7 MAP3K9 MAP4K1 MAPK1 MAPK11 MAPK14 MAPK15 MAPK3 MAPK4 MAPK8IP1 MAPK8IP3 MAPKAPK5 MASP2 MAST1
MATK MERTK MET MNMIP1 MOS MST1R MUSK MYO7B NCF1 NCK2 NCKIPSD NEDD4 NEDD4L NEK10 NEK8 NEK9 NOXA1 NRK NTRK1 NTRK2 NTRK3 NUB1 NYAP1 OBSCN PAK1
PAK2 PAK3 PAK4 PAK6 PARP10 PDGFRA PDGFRB PDPK1 PHKG1 PHKG2 PKDCC PLK1 PLK3 PLK5 PLS3 PNCK POMK PRKAA1 PRKACA PRKACB PRKACG PRKAR1B PRKAR2A PRKAR2B PRKCA
PRKCB PRKCD PRKCE PRKCG PRKCH PRKCQ PRKCZ PRKD1 PRSS1 PRSS3 PRSS36 PRTN3 PSKH1 PSKH2 PSMD4 PTK2 PTK2B PTK6 PTK7 PTPN11 RAD23B RAF1 RET RIMBP3 RIN3
RIOK3 RIPK2 ROCK1 ROR1 ROR2 ROS1 RPS6KA2 RPS6KA3 RPS6KA4 RPS6KA6 RYK SGK2 SH2D5 SH2D6 SH3GLB2 SH3RF3 SH3TC1 SHANK2 SHANK3 SHD SKAP2 SMAD3 SOCS1 SOCS3 SPEG
SQSTM1 SRC SRMS STAC2 STAC3 STAT1 STK11 STK25 STK32B STK32C STK38 STK40 STKLD1 STRADB SYK TEC TEK TIE1 TNK1 TNK2 TP73 TRIB3 TRIM28 TSSK1B TSSK2
TSSK3 TSSK4 TSSK6 TTBK1 TXK TYK2 TYRO3 UBC UBD ULK1 ULK2 VAV2 VTN YES1 ZAP70
